Relations of Homo sapiens RASGEF1C in curated interaction databases, through Pathway Commons

RASGEF1C interacts with CUL7 (BioGRID) [PMID 31343991]; DDX39A (BioGRID) [PMID 32393512]; HNRNPL (BioGRID) [PMID 28611215]; POT1 (BioGRID) [PMID 20811636]; S100A7A (IntAct/BioGRID) [PMID 28514442, 33961781]; TERF1 (BioGRID) [PMID 20811636]; TERF2 (BioGRID) [PMID 20811636]; TNK2 (IntAct/HPRD) [PMID 16169070]; TRIM25 (BioGRID) [PMID 29117863].